Organism: Mus musculus
Source: Enrichr library MGI Mammalian Phenotype Level 4 2024
Set type: genes associated with a phenotype
Resource: http://www.informatics.jax.org/

Genes (12):
Socs4, Tnip1, Prap1, Lgals3, Zc3h12a, Cd200r1, Nfil3, Unc93b1, Arrb2, Mefv, Map3k8, Prdx5

Set: Increased Interleukin-12B Secretion MP:0008669
